protein retention in golgi apparatus
Homo sapiens, Harmonizome dataset GO Biological Process Annotations

The retention of proteins within the Golgi apparatus. Golgi-localized carbohydrate-modifying enzymes have a short N-terminal domain that faces the cytosol, a single transmembrane alpha helix, and a large C-terminal domain that faces the Golgi lumen and that contains the catalytic site. How the membrane-spanning alpha helix in a Golgi enzyme causes its localization and prevents its movement to the plasma membrane is not known. (Gene Ontology, GO_0045053)

Link: http://amigo.geneontology.org/amigo/term/GO:0045053
Set type: biological process
Association: gene-biological process associations from curated gene annotations
Measurement: association by literature curation

Genes (5):
VPS13D VPS13A GOLPH3 VPS13C SORL1
